TG(22:1(13Z)/20:1(11Z)/20:5(5Z,8Z,11Z,14Z,17Z))
Homo sapiens, Harmonizome dataset HMDB Metabolites of Enzymes

Link: http://www.hmdb.ca/metabolites/HMDB51608
Set type: metabolite
Association: protein-metabolite associations by manual literature curation
Measurement: association by literature curation

Genes (34):
- PLB1 (phospholipase B1)
- DGAT1 (diacylglycerol O-acyltransferase 1)
- MTTP (microsomal triglyceride transfer protein)
- CES1 (carboxylesterase 1)
- APOA1 (apolipoprotein A1)
- DGAT2 (diacylglycerol O-acyltransferase 2)
- LIPA (lipase A, lysosomal acid type)
- CEL (carboxyl ester lipase)
- PNLIPRP2 (pancreatic lipase related protein 2 (gene/pseudogene))
- CPT1A (carnitine palmitoyltransferase 1A)
- LPL (lipoprotein lipase)
- CETP (cholesteryl ester transfer protein)
- APOC3 (apolipoprotein C3)
- SLC27A1 (solute carrier family 27 member 1)
- CPT1B (carnitine palmitoyltransferase 1B)
- LIPF (lipase F, gastric type)
- P4HB (prolyl 4-hydroxylase subunit beta)
- LIPG (lipase G, endothelial type)
- APOA4 (apolipoprotein A4)
- APOA5 (apolipoprotein A5)
- LIPC (lipase C, hepatic type)
- LIPE (lipase E, hormone sensitive type)
- APOB (apolipoprotein B)
- PNLIPRP1 (pancreatic lipase related protein 1)
- MOGAT2 (monoacylglycerol O-acyltransferase 2)
- CD36 (CD36 molecule (CD36 blood group))
- PNPLA4 (patatin like domain 4, phospholipase and triacylglycerol lipase)
- PNLIP (pancreatic lipase)
- MOGAT3 (monoacylglycerol O-acyltransferase 3)
- PNPLA3 (patatin like domain 3, 1-acylglycerol-3-phosphate O-acyltransferase)
- MOGAT1 (monoacylglycerol O-acyltransferase 1)
- CPT2 (carnitine palmitoyltransferase 2)
- APOE (apolipoprotein E)
- MGLL (monoglyceride lipase)
